Organism: Homo sapiens
Source: Harmonizome dataset Reactome Pathways
Set type: pathway
Association: protein-pathway associations from curated pathways
Measurement: association by literature curation

Genes (10):
ADAM2, ADAM20, ADAM21, ADAM30, B4GALT1, OVGP1, ZP1, ZP2, ZP3, ZP4

Set: Interaction With The Zona Pellucida
Link: http://www.reactome.org/PathwayBrowser/#/R-HSA-1300644
